# positive regulation of synaptic vesicle endocytosis (GO:1900244)

Organism: Homo sapiens
Source: miEAA, GO Annotations indirect mature

microRNAs (17):
- hsa-miR-1238-3p
- hsa-miR-1251-3p
- hsa-miR-148b-3p
- hsa-miR-15b-3p
- hsa-miR-16-5p
- hsa-miR-218-5p
- hsa-miR-29a-5p
- hsa-miR-31-3p
- hsa-miR-3120-5p
- hsa-miR-3158-3p
- hsa-miR-34b-3p
- hsa-miR-4289
- hsa-miR-4446-3p
- hsa-miR-4705
- hsa-miR-5088-5p
- hsa-miR-670-3p
- hsa-miR-6888-3p
